Organism: Homo sapiens
Source: Enrichr library Rare Diseases GeneRIF ARCHS4 Predictions
Set type: genes associated with a disease
Resource: https://www.ncbi.nlm.nih.gov/gene/about-generif

Genes (200):
ABCE1, ANAPC1, ANLN, ARHGAP11A, ASPM, ATAD2, ATAD5, AURKA, AURKB, BAZ1B, BIRC5, BLM, BRCA1, BRCA2, BUB1, BUB1B, CCNA2, CCNB1, CCNB2, CCNF, CCT3, CCT5, CCT6A, CCT8, CDC20,
CDC25A, CDC25C, CDC45, CDC6, CDCA2, CDCA5, CDCA7, CDCA8, CDK1, CENPE, CENPF, CENPU, CEP55, CEP85, CHAF1A, CIP2A, CKAP2, CKAP2L, CKAP5, CLSPN, CNOT1, CSE1L, CTPS1, DDX21, DEK,
DEPDC1, DEPDC1B, DHFR, DHX9, DIAPH3, DKC1, DLGAP5, DNAJC9, DTL, E2F8, ECT2, EPRS1, ERCC6L, ESCO2, ESPL1, EXO1, EZH2, FANCD2, FANCI, FBXO5, FEN1, FOXM1, G3BP1, GART, GINS1,
GINS2, GMPS, HASPIN, HEATR1, HELLS, HJURP, HMGB2, HMMR, HNRNPA2B1, HNRNPR, HNRNPU, HSPD1, IARS1, INCENP, IPO5, IQGAP3, KIF11, KIF14, KIF15, KIF18A, KIF20A, KIF20B, KIF22, KIF23, KIF2C,
KIF4A, KIFC1, KNTC1, KPNA2, KPNB1, LMNB1, LRPPRC, MAD2L1, MASTL, MCM10, MCM2, MCM3, MCM4, MCM7, MCM8, MELK, MKI67, MSH2, MTHFD1, MYBL2, NASP, NCAPD2, NCAPD3, NCAPG, NCAPG2,
NCAPH, NDC1, NEMP1, NOLC1, NPM1, NSD2, NUF2, NUP153, NUP155, NUP205, NUSAP1, ORC1, PA2G4, PAICS, PARP1, PARPBP, PBK, PCNA, PLK1, PLK4, POLA1, POLE, POLQ, PRC1, PRKDC,
RACGAP1, RAD18, RAD51AP1, RAD54L, RAN, RCC1, RFC3, RFWD3, RIF1, RRM1, RRM2, RUMY2, RUMY3, RUMY4, SERBP1, SF3B3, SHCBP1, SKA3, SMARCC1, SMC1A, SMC2, SMC3, SMC4, SPAG5, SPDL1,
SRPK1, SSRP1, STIL, SUPT16H, SYNCRIP, TARS1, TICRR, TIMELESS, TMPO, TOP2A, TOPBP1, TPR, TPX2, TSR1, TTF2, TTK, U2SURP, UHRF1, VRK1, WDHD1, WDR76, XPO1, XPOT, XRCC5, ZWINT

Set: Seckel syndrome
